# epithelial cilium movement involved in determination of left/right asymmetry

Organism: Homo sapiens
Source: Harmonizome dataset GO Biological Process Annotations
Set type: biological process
Association: gene-biological process associations from curated gene annotations
Measurement: association by literature curation

The movement of cilia of epithelial cells resulting in the transport of signals which determine asymmetry in an organism's body plan with respect to the left and right halves. (Gene Ontology, GO_0060287)

Genes (8):
CCDC39, OFD1, CCDC40, RFX3, DNAAF11, NPHP3, DNAAF1, DNAAF19

Link: http://amigo.geneontology.org/amigo/term/GO:0060287
